Set: MP_BRONCHIAL_EPITHELIAL_HYPERPLASIA
Species: Mus musculus
Database: MSigDB 2026.2.Mm, Mammalian Phenotype Ontology
Description: increase in the number of normal cells in normal arrangement in the bronchial epithelium, typically resulting in increased size
Exact source: MP:0005488

Members (5):
Errfi1, Gpr4, Nkx2-9, Robo1, Thbs1
